# glutamyl aminopeptidase activity

Organism: Canis lupus familiaris
Source: Gene Ontology annotations
Aspect: molecular function
Evidence codes: IEA electronic annotation

Catalysis of the release of a N-terminal glutamate (and to a lesser extent aspartate) from a peptide.

Genes annotated directly (1):
- ENPEP (glutamyl aminopeptidase): enables, IEA

Identifier: GO:0004230
Parent terms: is a aminopeptidase activity
